# StemCell_Skottman06_14genes

Organism: Homo sapiens
Source: GeneSigDB
Tissue: Stem Cell
Study organism: Human
Platform: Affymetrix human genome U133 (HG-U133A and HG-133B)
Source paper: PMID 16100004, Table61

Table 6. Genes specifically expressed in HS237 hESCs cultured in SR medium and with greater than twofold level compared with signal level in hESCs cultured in serum-containing medium a Abbreviations: FC  fold change; hESC  human embryonic stem cell; SR  serum replacement.

Genes (7):
- KCNK12 (potassium two pore domain channel subfamily K member 12)
- PIWIL2 (piwi like RNA-mediated gene silencing 2)
- RPL23 (ribosomal protein L23)
- SCNN1G (sodium channel epithelial 1 subunit gamma)
- UTF1 (undifferentiated embryonic cell transcription factor 1)
- WDR1 (WD repeat domain 1)
- ZNF334 (zinc finger protein 334)
